# Ribose-5-phosphate Isomerase Deficiency

Organism: Rattus norvegicus
Source: PathWhiz, Enrichment Map gene sets
Note: members projected from human orthologs

Genes (10):
- Pfkl (phosphofructokinase, liver type)
- Tkt (transketolase)
- Taldo1 (transaldolase 1)
- Gpi (glucose-6-phosphate isomerase)
- Rbks (ribokinase)
- Rpia (ribose 5-phosphate isomerase A)
- G6pd (glucose-6-phosphate dehydrogenase)
- Fbp1 (fructose-bisphosphatase 1)
- Prps1 (phosphoribosyl pyrophosphate synthetase 1)
- Aldoa (aldolase, fructose-bisphosphate A)

Identifier: PW122064
